positive regulation of receptor recycling
Homo sapiens, Harmonizome dataset GO Biological Process Annotations 2015

Any process that activates or increases the frequency, rate or extent of receptor recycling. (Gene Ontology, GO_0001921)

Link: http://amigo.geneontology.org/amigo/term/GO:0001921
Set type: biological process

Genes (10):
POPDC1, PSEN1, RAMP3, NSF, ARAP1, SNCA, SCRIB, ECE1, VAMP3, DAB2
